# CNOT1

Organism: Homo sapiens
Source: miEAA, NPInter precursor

microRNAs (6):
- hsa-mir-421
- hsa-mir-411
- hsa-mir-29c
- hsa-mir-216b
- hsa-mir-206
- hsa-mir-107
